Gene list: CKB2
Organism: Saccharomyces cerevisiae
Source: YeastEnrichr library PPI Hubs BioGRID 2018
Set type: interaction partners of the named gene

Genes (67):
- ABF1 (DNA-binding protein ABF1)
- BDF1 (chromatin-binding protein BDF1)
- CAB3 (phosphopantothenoylcysteine decarboxylase complex subunit CAB3)
- CCR4 (CCR4-NOT core exoribonuclease subunit CCR4)
- CDC14 (phosphoprotein phosphatase CDC14)
- CDC73 (Cdc73p)
- CHD1 (chromatin-remodeling ATPase CHD1)
- CKA1 (casein kinase 2 catalytic subunit CKA1)
- CKA2 (casein kinase 2 catalytic subunit CKA2)
- CKB1 (casein kinase 2 regulatory subunit CKB1)
- CKB2 (casein kinase 2 regulatory subunit CKB2)
- CMD1 (calmodulin)
- CPA1 (carbamoyl-phosphate synthase (glutamine-hydrolyzing) CPA1)
- CRM1 (exportin CRM1)
- CSE4 (centromeric DNA-binding histone H3-like protein CSE4)
- CTR9 (Ctr9p)
- DHH1 (DExD/H-box ATP-dependent RNA helicase DHH1)
- DSN1 (MIND complex subunit DSN1)
- ELF1 (Elf1p)
- EST1 (Est1p)
- FHL1 (Fhl1p)
- FKH1 (forkhead family transcription factor FKH1)
- FZF1 (Fzf1p)
- GIS2 (mRNA-binding translational activator GIS2)
- HHF1 (histone H4)
- HHF2 (histone H4)
- HOG1 (mitogen-activated protein kinase HOG1)
- HOT1 (Hot1p)
- HSF1 (stress-responsive transcription factor HSF1)
- HTB1 (histone H2B)
- HTB2 (histone H2B)
- IFH1 (Ifh1p)
- LSB3 (Lsb3p)
- LSM4 (U6 snRNA complex subunit LSM4)
- MIF2 (Mif2p)
- MMS22 (Mms22p)
- MPT5 (Mpt5p)
- NAB2 (mRNA-binding protein NAB2)
- NIP1 (translation initiation factor eIF3 core subunit c)
- NOP7 (mRNA-binding ribosome synthesis protein NOP7)
- ORC1 (origin recognition complex subunit 1)
- POB3 (FACT complex subunit POB3)
- PRT1 (translation initiation factor eIF3 core subunit b)
- PSH1 (ubiquitin-protein ligase PSH1)
- PTC5 (type 2C protein phosphatase PTC5)
- RIO1 (protein kinase RIO1)
- RIO2 (protein kinase RIO2)
- RPD3 (histone deacetylase RPD3)
- RPG1 (translation initiation factor eIF3 core subunit a)
- RPO21 (DNA-directed RNA polymerase II core subunit RPO21)
- RRP36 (rRNA-processing protein RRP36)
- RVB2 (RuvB family ATP-dependent DNA helicase reptin)
- SBP1 (Sbp1p)
- SPT15 (TATA-binding protein)
- SPT16 (chromatin-remodeling protein SPT16)
- SPT2 (Spt2p)
- SPT23 (Spt23p)
- SPT5 (transcription elongation factor SPT5)
- SSA4 (Hsp70 family chaperone SSA4)
- SVF1 (Svf1p)
- TIF35 (translation initiation factor eIF3 core subunit g)
- UTP18 (Utp18p)
- UTP22 (rRNA-processing protein UTP22)
- VAM6 (Vam6p)
- YCF1 (ATP-binding cassette glutathione S-conjugate transporter YCF1)
- YGRCTY1-2
- YTA7 (chromatin segregase YTA7)
